# ATG4A

Organism: Homo sapiens
Source: miEAA, miRTarBase mature

microRNAs (6):
- hsa-miR-124-3p
- hsa-miR-192-5p
- hsa-miR-215-5p
- hsa-miR-24-3p
- hsa-miR-34a-5p
- hsa-miR-877-3p
